phytanic acid metabolic process
Homo sapiens, Gene Ontology annotations

The chemical reactions and pathways involving phytanic acid.

Identifier: GO:1903512
Synonyms: phytanic acid metabolism
Parent terms: is a long-chain fatty acid metabolic process; is a methyl-branched fatty acid metabolic process
Aspect: biological process
Evidence codes: IDA direct assay; IEA electronic annotation; ISS sequence or structural similarity

Genes annotated directly (2):
- ABCD3 (ATP binding cassette subfamily D member 3): involved in, ISS; IEA
- HACL1 (2-hydroxyacyl-CoA lyase 1): involved in, IDA PMID:28289220
